# postsynaptic SER

Organism: Homo sapiens
Source: SynGO

Annotated genes (3):
- MYO5A (myosin VA): PMID 21151132 (cultneuron, confocal, overexpression)
- PLCB4 (phospholipase C beta 4): PMID 15579147 (intacttissue, em, wb, generic, antibody)
- PSEN1 (presenilin 1): PMID 9045726 (intacttissue, em, antibody)

GO term: SYNGO:postsyn_ser
